Set: MP:0005600 increased ventricle muscle contractility
Species: Mus musculus
Database: Enrichr library MGI Mammalian Phenotype 2017
Set type: genes associated with a phenotype

Genes (10):
- Arrb1 (arrestin, beta 1)
- Fkbp1b (FK506 binding protein 1b)
- Anxa6 (annexin A6)
- Igf1 (insulin-like growth factor 1)
- Gata5 (GATA binding protein 5)
- Nos3 (nitric oxide synthase 3, endothelial cell)
- Pdc (phosducin)
- Plau (plasminogen activator, urokinase)
- Slc8a1 (solute carrier family 8 (sodium/calcium exchanger), member 1)
- Mmp9 (matrix metallopeptidase 9)
